Organism: Caenorhabditis elegans
Source: WormEnrichr library Phenotypes WormBase 2018
Set type: genes associated with a phenotype

Genes (13):
- Y53F4B.40 (pseudo)
- gpr-1 (G-protein regulator 1)
- nxt-1 (NTF2-related export protein)
- gpr-2 (G-protein regulator 2)
- lin-5 (Spindle apparatus protein lin-5)
- cyk-3 (Ubiquitin carboxyl-terminal hydrolase cyk-3)
- txdc-9 (Thioredoxin domain-containing protein 9)
- sur-6 (Serine/threonine-protein phosphatase 2A regulatory subunit sur-6)
- gpa-16 (Guanine nucleotide-binding protein alpha-16 subunit)
- goa-1 (Guanine nucleotide-binding protein G(o) subunit alpha)
- air-2 (Aurora/IPL1-related protein kinase 2)
- tac-1 (Transforming acid coiled-coil-containing protein 1)
- par-5 (14-3-3 domain-containing protein;14-3-3-like protein 1)

Gene set: aster defective early emb WBPhenotype:0001110
